# HP_UNUSUAL_LIVER_INFECTION

Organism: Homo sapiens
Source: MSigDB 2026.2.Hs, Human Phenotype Ontology

Unusual liver infection. An atypical or infrequent infectious process affecting the liver parenchyma that deviates from common viral or bacterial patterns. This may include infections caused by rare pathogens (e.g., specific fungi, parasites, or rare bacteria) or infections presenting with atypical clinical or pathological features. []

Members (17):
APC AXIN1 BTK CASP8 CIITA CTNNB1 IGF2R IGHG2 IGKC IL21R MET PDGFRL PIK3CA RFX5 RFXANK RFXAP TP53

Exact source: HP:5210138
